microRNA set: S-adenosylmethionine biosynthetic process
Species: Homo sapiens
Database: miEAA, miRPathDB GO Biological process mature

microRNAs (1):
hsa-miR-21-3p
